ERF4 (AT3G15210) (part 1 of 2)
Arabidopsis thaliana, AGRIS AtRegNet

DAP-seq targets, PMID 27203113 (4750):
DEG4, GRP7, AT3G11130, AT2G43110, sks16, PPOX, AT5G57080, ARF10, AT5G04160, RFC3, AT3G11591, ERF12, AT4G28330, AT5G57480, FH6, AT5G21280, AT4G17810, SPX3, FH8, LZF1, FLA1, AT3G62000, NHD1, AT2G19310, AT5G61560,
DAD1, AT5G22620, AT2G40240, AT5G62865, PYL3, AT3G52480, CHR24, SRF5, AT5G21970, AT5G08720, GATL3, BSL2, MRPL11, DCP5, LNG2, AT2G24560, MYB77, AT2G11890, AT5G49140, OFP11, ZIP3, PRP4, AGP23, AT5G24350, AT1G54050,
AT2G42020, AT5G28675, AT1G10300, ABCB15, TOM40, DiT1, AT4G20820, PREP2, AT5G51440, AT3G63020, AT5G18590, BEL1, NOXY38, SHR, ASIL2, AT5G03460, AT4G30150, PDCB3, RRP41, XTH13, AT5G66558, AT5G20370, ACS2, AAE5, AT3G01360,
AT5G19095, GATA2, AT3G60328, AT3G52870, GSL05, AT3G58795, AT1G64380, PHYD, AGP7, AT5G48560, IRX15-L, AT2G31990, AT4G02160, AT3G21781, SIP1A, AT4G03480, SDP1-LIKE, FPF1, AT1G29760, AT5G14230, IAA12, AT1G31450, AT5G10980, AT5G03110, AT1G70581,
PP2CA, NFU2, NAC038, AT4G24610, AT1G55240, AT3G13510, CCR1, AT2G37220, RBOHD, LUT2, AT3G08960, AT4G38200, LINC4, MYB86, AT1G15530, GATA4, AT3G61790, AT3G53890, AT2G33320, AT2G22270, AT3G19520, LSU1, CAK1AT, AT4G33060, MES15,
AT1G23710, AT2G33140, AT4G09830, RS31a, AT4G17790, AT3G06130, TBL27, SAP, AT3G57380, AT3G08530, AT3G13965, FLS1, AN, bZIP44, AT4G19940, PSAH-1, AT5G49180, DOF2, ARO2, ARPC3, WRKY28, KT5, AT3G50910, ERF8, AT4G10030,
RBE, AT1G47310, AT4G29560, UBA2A, NCED4, AT2G39630, AT5G01790, ASA2, RP1, ELF7, AT1G22540, AT4G11300, PHR2, AT5G14830, AT1G02810, EDL1, AT4G32780, SWEET14, CXE20, AT3G26770, AT3G02840, AT2G39520, NAC028, AT3G48510, AT2G15690,
CBSX4, XGD1, AT2G37585, AT5G13340, TLP2, AT5G23700, AVP1, SKS1, AT5G01780, KDR, AT3G44710, COBL8, AT1G16850, CRY3, BCAT3, EDD1, MYBR1, SKOR, MAPKKK18, PYL13, MES5, AT1G51370, SPP, AT1G03320, AT2G37990,
AT3G09320, ERS2, WIP3, DPA4, AT1G22350, AT1G32530, PDAT, GIK, AT3G16330, AT2G47970, ZFP5, NAC070, EMB2752, AT2G24395, DREB1A, AT5G63690, AT5G09390, AT3G49220, FRI, AT2G39020, AT5G63350, AT3G49820, AT3G53380, RCF3, AT1G06760,
AT2G46300, AT3G21215, BUD2, AT2G30320, BBX18, AT1G21500, AT2G27830, LARP1b, BOA, EXPA4, AT5G12270, AT4G19190, CAP1, RAV1, AT3G61950, HAP2, AT5G61750, AT1G54660, MEI1, UXS1, AT1G29660, HSFB4, AT1G44224, NRT2.7, AT4G12980,
ZWI, AT1G58220, DYW1, AT5G13830, APS4, AT5G38610, AT1G72740, AT5G03930, BCDH BETA1, AT4G29610, AT5G14370, AT5G48040, AT3G23740, AT1G73620, AT3G07910, SOUL-1, AT1G25570, ABCD2, AT2G33550, AT1G63820, AT2G44578, SULTR3;1, RIC7, AT3G48980, AT4G32030,
RPT4A, GA3OX4, SERPIN1, GT18, AT3G22230, AT4G13600, FBH2, PBB2, GRP23, AT4G01400, NOL, SEC15B, AT2G48160, CRF12, WRKY23, IPT5, NANA, MAPKKK15, AT1G63560, PDX1.1, PER64, RIBA2, AT1G65710, AT5G14440, CNGC16,
AT3G09030, AT1G27670, AT3G29300, AGL39, AT1G56190, AT4G29310, AT1G12500, AT3G20820, AT1G72270, AT4G14230, AT5G14690, PLL1, SRS7, DBR1, CRF7, AIL5, FLA10, LFR, IM, TIM, AT3G20975, CRR42, EXPA1, NIG, AT4G08650,
AT5G07572, AT1G72010, AT4G21903, RHA3B, AT3G02910, BBX16, LOX4, AT5G44230, mtLPD1, AT3G07025, AT3G52730, AT5G61865, E2F3, WRKY3, AT3G05470, AT5G41710, SETH6, TLP11, AT1G21610, AGP21, AT5G05330, VND7, AT1G72240, AT3G44190, AT4G34480,
LSM3A, AT3G01630, 4CL2, AT4G16630, AT1G14200, AT1G03050, CHB3, AT3G55420, ACD1, PIP2;4, AT3G62780, AT3G19690, AT5G10410, AT5G53440, AT1G52140, LACS6, AT3G04930, AT4G20760, SIP2, SDH2-1, MIR156f, CYCB1;3, NAC049, AT4G16190, SRS,
CYP71B21, KNAT1, RGL2, AT5G26775, AT5G51260, AT1G05450, RPL3B, AT3G48650, AT3G19400, AT1G72900, AT5G38830, AT3G53140, AT1G09400, AT5G37445, PYL11, MSRB3, AT1G22410, AT5G07020, ABCB11, ALATS, eIFiso4G2, AT3G57990, AT2G24060, AT3G55700, AT5G02050,
AT3G49900, RLP57, AT3G51870, NUDT21, RGL3, HAM1, AT1G33430, AT3G01920, AT5G51560, AT2G24513, AT2G06822, NHX5, ROXY1, GAPCP-2, NTT, AVA-P4, BTI1, AT4G22360, RPA32B, Plsp2A, AT2G22335, AT3G25660, NFD6, AT3G24480, HB4,
AT2G47530, CYP89A7, PERK2, AT3G59940, HINT 2, TAP38, AT3G07510, AT5G19950, AT2G43800, AT4G11655, IGMT1, AUX1, GR1, RAD51C, AT5G62560, AT4G28180, AT2G44130, ORA47, ICR1, AT1G23590, AT5G53850, AT5G35736, AT1G22110, KRP2, AT2G40760,
AT5G17350, AT3G13780, AT5G25800, AT1G12810, AT1G51405, BETA-OHASE 1, AT3G50420, CIPK16, AT4G17950, AT1G52390, OTP43, PHS1, PLA-I{beta]2, CYP89A2, AT5G16200, AT1G70880, AT4G39700, AT4G15460, HDG1, ACA10, AT5G19290, AT2G23060, ATRER1C1, AT5G02140, PRL1,
ERF11, AT2G29670, AT5G66860, AT1G51550, TRM22, GR, FBA4, AT2G44255, WRKY29, AT2G04790, AT4G26830, AT4G03100, IPT1, AT5G21020, AT2G04090, AT1G68500, AT1G49980, AT4G05090, AP1, FH4, AT5G64541, AT4G10730, AT4G23103, AT1G04590, AT4G04925,
TBL5, ATE1, AT4G33160, SCR, AT1G49900, DGS1, FBL17, SIR, AT1G79245, AT3G61920, AT3G12502, AT1G26100, AT3G28200, AT1G12440, PHB4, AT4G34500, SIM, NTRC, AT1G06380, AT1G01490, EDA12, AT3G52500, AT4G16040, PP2-B14, AT3G47910,
BEL10, AT5G17560, AT1G66890, AT2G03250, AT2G19060, ddf2, AT4G24175, VIP4, AT4G15755, AT3G25495, AT3G44610, AT1G02370, AT3G27270, KCR2, AT3G52260, PGL34, CP1, THY-1, AT4G12060, PHT1;6, EDA11, AT4G28800, AT3G19508, ALB3, EDF3,
WRI1, NADP-ME4, ABCA2, BZIP61, IQD18, AT5G65860, TRM25, APC6, AT1G29290, AT1G15140, SCO1, AT4G38040, PYL5, HOS3-1, AT2G39640, CRF6, AT1G10020, GL22, IAA7, PLL5, AT2G35570, HEN2, ABCB12, AT3G26720, CYP98A3,
AT1G49170, AT1G33840, AT3G33058, AT2G07716, AT3G14880, AT1G24530, MBF1A, AT2G47844, AT3G15250, TAG1, AT5G39535, AT5G52430, JMJD5, AT3G14060, PLA2A, AT1G20290, AT2G44925, AT3G63390, EDS16, AT3G46570, AT5G11770, CKX7, AT1G66820, PSAD-1, AT5G59945,
AT1G64560, AT5G25940, AT4G22290, AT1G01930, PFS2, AT1G20910, PPa6, AT4G35240, AT2G33710, EXPA12, BMY2, FUM1, AT5G64420, AT5G03100, AT4G06642, AT4G35985, AT1G24290, MAP65-8, AT1G54120, AT1G76270, ETFBETA, HKL1, AT2G34810, SLD5, AT5G42765,
AT5G05520, AT1G23790, AT3G07080, MAMI, YUC3, AT5G50360, AT5G37710, AT4G22770, RALFL25, XRN2, PSD3, AT1G03940, AT1G33090, EXO70C1, RSZ22, GLC, AT3G24040, PIFI, FEZ, SDH2-2, AT1G05070, AT4G29110, MOS6, AT5G26600, AT4G12710,
AT1G76878, ATL5, NDP1, AT5G63080, AT1G05291, AT3G25030, BEN1, AT2G40020, AT1G72170, AT1G10140, SESA5, AT3G27180, AT1G67860, AT4G37895, LBD38, UBC10, AT5G67170, IRT2, FRB1, HLS1, AT3G32035, AT5G54100, AT1G67035, AT1G77790, AT1G16650,
AT2G18210, AT3G63210, DGR1, AT4G34310, RABA5d, AT3G14670, AT5G40490, EC1.5, AT5G22120, AT1G69900, AT3G10350, FEY, NIP6;1, SNX2b, AT4G22720, GTF2H2, PSBP-2, PME1, PME2, CYP94B3, AT1G63300, CRF3, AT2G20760, AT2G17670, AT4G14920,
AT2G01220, AT3G21690, Tic22-IV, AT1G72790, AT5G27980, ERF14, AT2G43460, AT4G29030, AT1G75610, CPN20, AT3G15780, AT3G56810, AT1G52700, AT2G45750, RABA4B, AT2G37580, AGP11, ICK6, AT5G55680, AT2G35075, ABCB20, AT1G60380, AT1G70400, CAT7, AT1G29952,
SQE2, AT2G15630, AT5G58210, ELC-Like, Hop3, RAD23B, AT2G25250, AT3G62620, PIL5, AT3G61930, CRF9, AT2G37035, ADT5, AT5G49530, YUC6, AT4G01870, CLE17, AT3G17670, AT3G18235, AT5G04880, AT5G51670, AT1G21475, AT4G20390, PYL12, TOM3,
AT5G55210, GH9A1, AT2G20560, Mik, EIF4G, AT4G10170, LUL3, UBP17, AT3G63095, RPT6A, AT3G60480, MOD1, AT1G67590, AT1G17430, GDPD4, AT4G28811, TDT, AT3G45310, AT3G55600, NEF1, AT2G42720, ATS1, ATPMEPCRC, ABCG18, PFD5,
PRA1.B1, AT1G74730, AOR, AT3G44400, AT2G31410, AT5G22820, AT4G02120, AT1G78400, IAA20, SWEET9, DL1D, PNC1, AT5G17070, AT3G45740, ROD1, HD1, RIN1, AT5G35970, AT1G78110, KLCR1, AT3G21970, CID12, AT3G45770, ATPQ, AT1G15840,
CAMBP25, AT1G28140, AT2G34820, AT4G21820, RER1B, AT3G54940, AT4G15980, AT2G30620, LBD13, NIR1, RBP47C, MYB119, AT4G35320, CLC-E, AT5G01200, AT2G41231, AT4G39170, SIP4, AT3G16530, AT3G18930, ATG8G, TIM23-1, SHV2, AT4G19150, AT2G23690,
AT5G29975, AT3G08030, TSPO, SS3, AT5G48710, NFXL2, AT1G48750, PLC8, AT4G15240, AT1G50450, AT4G17680, AT4G18650, AT1G57860, AT3G58470, IQD12, AT2G31945, ANT, GTE7, LSU3, AT4G31250, AT1G72125, AT1G04560, AT4G26542, PRMT3, AT1G37933,
AT1G45100, AT1G45110, AtS40-3, AT2G14710, GATA6, AT3G10530, ARC5, EPF2, AT5G63130, AT1G34630, UPM1, HRS1, AT1G44920, ERF71, AT1G47470, AT2G23390, AT5G23250, AT3G28950, AT1G43245, HMGB5, AT1G15900, AT5G41980, AT3G58140, CSLE1, AT5G46390,
AT3G04500, AT1G01770, AT2G47440, GEM, AT2G38520, AT4G39360, AT5G10800, AT1G07830, RBL3, ECP63, KNAT4, OFP15, AT5G20670, AT2G41410, AT3G53040, MCM5, WRKY42, ESK1, AT3G49080, AT5G28040, ATRPAC42, AT3G27770, TEM1, AT1G10990, AT1G77460,
AT3G29260, GAE2, PMI1, AT2G35580, AT4G18450, EXO70C2, AT1G07901, IMD1, SK21, EMB1873, AT1G15800, AT5G46730, PIRL9, NUP1, AT3G57540, AT4G25070, RFO1, AT4G32700, RHA3A, AT5G41760, PS1, AT3G53950, AT5G08650, IQD22, AT4G13270,
PUB24, NRT2.5, AT1G21540, PCNA1, AT4G26860, AT4G29580, AT5G16890, AT2G34540, AT2G36680, AT3G01705, AT5G67020, AT5G24820, EFE, AT1G52087, ATL63, BLOS1, FMO GS-OX3, QWRF6, BSK10, AT5G34829, MYB25, MRN1, HEB1, AT3G14320, AT1G48200,
AT5G35170, AT1G80170, AT5G60470, AT4G24050, AT3G61310, ABCG21, AT1G76250, AT1G30130, PMT5, TAS1C, AT1G74470, AT3G02640, HB6, AT3G06770, AT5G44417, AT4G14900, PATL2, AT3G60410, AT4G19830, AT5G04310, ERF53, AT5G56880, AT1G67420, CRF1, AT5G08420,
PIF4, STI, TIM44-1, AT2G45620, AT5G14790, AOX1A, MAX2, PDE320, AT1G16770, EMB2766, MTR4, AT3G21100, COPT3, AT3G50800, PGP1, AT4G37520, ABCG1, NCED3, AT4G16240, PAL4, ABCF1, AT4G19740, FRUCT5, AT4G09630, AT1G65030,
APK2A, AT1G31835, AT5G07400, SULTR1;3, DEAR2, AT2G46490, IPT6, AT3G02610, ATPMEPCRD, AT4G12360, SUVH3, AT5G36900, GulLO6, AT2G48130, IQD13, AT1G02330, AT2G47020, CIPK18, MAN1, AT4G31430, MIF2, PUB26, AT5G09620, AT3G20460, AT4G28890,
AT5G64180, GPP1, tny, AT3G27330, FAB1, ARF6, AT2G44195, ARP6, CIPK15, ECI1, AT3G43430, AT3G12050, AT3G52605, SKdZeta, AT4G29000, NHL2, AT3G14740, AT4G19130, AT5G19370, AT5G51110, ABCG42, MEE23, AT5G04480, Cand7, AT5G59050,
UGT72E3, AT3G30415, AT2G44060, CYP81F3, AT3G13175, AT4G28025, AK-LYS1, GolS2, AT2G21290, AT5G14280, AT3G59980, QC, AT3G26510, AT1G20670, AT5G01880, AT3G19360, AT1G27200, AT1G19210, AT5G40860, AT2G27180, AT5G44450, AT3G09060, AT2G41380, AT2G24810, AT4G28420,
AT1G06840, AT2G33006, AT5G49280, MGP3, AT5G44350, GLYI4, AT5G25265, AT5G63930, AT3G19030, WDR5a, ASPG1, AT4G29630, HIT1, AT1G59850, AT1G71691, AT5G66940, AT1G28695, AT1G05805, UMAMIT11, AT3G15530, AT5G01175, AT5G43420, AT5G60060, GDU4, LOG2,
PERK5, AT3G10030, AT2G05920, ERF104, AT1G27580, AT2G14692, AT3G44830, PUM13, AT1G16310, HSD3, AT3G01750, AT1G54215, AT3G18190, BBX12, AT4G20840, AT2G37880, AT5G49120, AT5G02070, AT1G78995, AT2G31210, GTL1, AT2G42040, PAD2, AT2G40230, ABI4,
AT4G29410, HSFA1E, AT4G21660, HEC2, LCR85, AT2G28790, AT1G04445, AT1G05020, EMB1467, AT5G53270, AT3G01820, AT1G47900, AT4G13630, TBL11, AT5G60590, XTH12, AT4G20420, ELF4-L1, AT5G17040, ARGAH2, DEG10, AT4G31630, CINV1, AT2G01710, ERF4,
AT5G57710, DAU2, AT5G07315, AT3G26700, AT1G35840, AT5G23680, AT2G28570, AT1G07160, ATGSTF13, AT3G62710, AT1G15930, AT1G78910, AT1G65240, AT1G49850, AT4G30230, ADT6, BXL1, AT5G59000, AT1G80580, AT1G63550, AT3G44705, AT4G00390, AT5G39785, BOP2, AT2G43540,
AT2G33793, PEN2, RAPTOR2, AT5G41620, WRKY53, AT1G61730, AT3G53960, AFR, AT3G26130, HA5, AT2G42080, AT2G20920, AT1G04810, AT5G57070, CRF5, HAL3A, AT1G12320, AT3G08630, AT5G61890, RH39, AT2G22600, AT4G12450, NTRB, AT1G18680, AT2G35859,
AT3G03456, SGT1B, AT3G15470, AT3G58450, AT5G16930, AT3G03440, AT2G21230, PSBY, MORF1, AT2G17110, AT2G19120, MAP1D, HB26, AT2G12462, UBP2, GPAT6, AT1G01540, AT5G56980, AT2G21130, AT1G13380, RLT2, AT3G55840, AT5G44080, AT1G75960, AT2G41905,
AT1G03140, AT3G12970, AT4G22810, AT2G24320, AT5G03360, AT2G25460, PMAT2, MIR845a, ATL8, WRKY69, PAA1, Y14, RBP47C', AT3G46800, AT4G35160, AT5G65250, AT4G01460, HIT3, GTE2, AT1G56145, ATCTH, AT4G36520, AT5G03140, ABR1, AT5G27400,
PC1, UMAMIT10, ORA59, TRM4, VAR3, AGP4, AT4G35380, AT3G45900, AT1G32090, RALFL34, AT5G07360, HBP5, MYB112, AT1G03540, DIN10, AT5G44520, AT1G04000, AT1G45211, RHB1A, AT5G58575, AT2G01610, AT3G18310, GA2OX2, AT3G55690, APRR2,
UDG4, AT4G26310, AT4G17540, AT5G13260, AMT1;3, EXPA16, AT4G12270, TTL4, AT5G66590, MYB90, AT3G51120, AT2G46160, 4CL5, AT1G78810, CYP91A2, PHT3;1, AT5G19340, CNGC18, AT5G24000, AT3G23600, AT1G20550, AT5G49560, AT5G02850, AT4G25410, GH3.1,
TAF12, AT4G34215, DIM1A, HVA22E, TCP3, BZIP60, PCS1, LARP1c, AT1G64107, TEL1, AT3G18230, AT5G23110, AT3G03000, AT4G35730, AT4G19010, DHS1, AT5G65950, WOX13, AT3G14240, AT4G08035, AT2G38330, AT3G09670, BGAL8, AT1G72530, AT5G10625,
AT3G58660, AT1G08280, AT1G18940, AT5G27330, MIR169i, BIO1, AT4G22580, AT3G14172, AT4G33440, AT1G09176, AT5G59770, SIRANBP, HVA22K, AT3G52960, JP630, OFP12, AT4G01505, AT1G15230, ALIS1, AT4G08867, GEK1, AT2G05790, AT5G58990, CDPK6, AT4G39880,
AT3G09690, PHT1;5, AT1G57770, NRT1.1, AT4G15890, AT3G44140, LGO, AT3G26920, AT4G11320, AT3G09540, LIG1, AT3G05250, CIPK26, TIP2, AT1G70990, PPCK2, AT1G10850, AT1G80130, AGO2, AT2G33180, TBL37, AT4G28430, AT3G20170, NAGS1, AT1G25530,
AT3G09630, AT5G60800, CNX1, AT3G52710, AT5G41170, RSH2, AT4G16140, AT5G32925, AT5G05550, AT3G25430, AT4G27810, AT3G10470, AT5G13720, AT1G24310, FER1, AT3G27250, BSK1, AZG2, LRX2, CRK18, NSL1, GPRI1, AT1G80470, AT3G59052, AT1G02710,
AT3G57210, AT4G38640, AT5G65100, AT2G03010, CMPG1, AT1G23000, AT3G53930, TLP9, CEJ1, AT5G24690, RAP2.4, TMAC2, AT1G75530, AT3G17460, AT3G54925, RLK4, STY1, AT3G25600, CBF2, AT4G23330, IQD5, AT5G21960, AT1G78265, AT2G13422, DJ1F,
AT2G02370, ABCC4, AT4G01985, MTM1, NP3, GolS10, AMK2, SPDS1, AT3G56200, AT4G30390, QUA1, AT4G28100, PCL1, AT2G18820, AT1G47765, CID11, AT1G35780, AAE3, AT4G40080, ARC6, MYB57, AT1G27150, CSLC12, AT2G42560, AT3G51660,
AT1G22460, AT1G14590, AT5G31804, DUR3, IDD1, AT1G67700, WRKY70, AT3G19620, XW6, PDX1.2, NVL, AT3G55060, CYP77A4, AT5G04970, FAC1, AT1G09500, PES2, AT3G13140, AT2G20100, AT4G02370, AT1G49870, AT4G14980, AT5G52530, YLS5, AT2G45720,
AT1G13990, FER3, AT1G12000, B73, AT1G09250, AT1G18830, EID1, PUP1, AT1G13820, AT4G15820, AT1G30740, SUC5, RKL1, AT1G11670, EXO70B2, HAT9, AT5G25240, SHI, ZFHD1, AT3G50340, EXL3, AT2G33855, Rap2.6L, AT1G76380, AT5G01712,
AT5G02640, AT4G15810, AT1G49330, AT1G14686, AT4G31620, AT1G02460, ATX2, IMD2, AT5G23100, WAKL2, AT2G12160, AT3G14205, AT5G59850, RUS1, RAP2.6, PDCB4, TAF15b, AT4G25170, PDIL1-6, AT2G45630, AT1G23205, AT5G67010, PGDH, AT4G16550, AT3G20730,
WRKY35, AT5G62080, EMB2369, AGL96, AT5G61610, ICK5, AT5G41130, HMT-1, AT1G21010, CHR42, AT2G32630, AT3G04600, AT3G06200, AT3G04490, AT3G16350, AT2G27260, RNL, RUP2, MYBL2, 5PTASE13, CLE8, AT1G77122, AT1G16510, AT3G61180, E1 ALPHA,
NF-YB11, AT5G36210, AT2G27080, CWINV5, MAPKKK19, RABA3, AT4G01130, AT1G73320, AT2G42240, AT3G09160, AT3G53730, AT1G08315, AT3G56880, CLV3, AT1G21350, AMT2, AT1G61930, MVD1, APY2, LARP6a, ACBP2, AT2G17033, AT1G62050, AT1G72810, AT4G21770,
AT2G23790, AT4G36808, AT5G27860, AT4G07825, AT3G03280, AT1G74410, LHT7, AT5G11416, AT5G25757, CRK3, PSAH2, AT4G13720, AT5G40040, AT5G12340, CYP77B1, AT2G31240, APS1, AT2G24550, AT2G01680, AT1G66190, AT1G73120, AT2G28600, AT1G70570, AT5G54540, UBC37,
AT2G47870, AT1G22550, EXL4, COPT5, AT3G02790, NF-YC4, AT1G54200, AT2G25760, AT1G27880, AT1G21140, PWP2, AT3G15200, ABA1, AT1G56500, AT5G11550, MYB111, CDC27a, AT5G26010, AT3G19440, ABCG16, BCA4, GCH, AT3G53840, AT1G73110, AT4G33467,
AT1G70250, AT1G80610, AT5G25450, AT2G36240, AT4G00350, MTP11, AT3G22800, LOH1, AT5G18350, LOL1, AT5G62370, AT3G26950, AT1G19740, AT1G19230, AT4G32220, AT4G27900, AT1G32360, AT1G42430, AT5G52070, AT5G06180, AT5G65220, AGO3, NF-YC1, PME38, RLP51,
AT4G22400, AT5G14720, ARA12, AT1G60200, AT5G14105, AT3G49990, AT2G36320, RAP2.10, AT5G57290, HXK2, SIB1, AT3G22410, AT1G75050, AN3, UGT88A1, TAPX, AT3G33081, AT1G16550, CRF2, AT2G02970, AT1G72855, AT1G77310, CYTC-2, cpHsc70-1, Hop2,
AT3G21010, ASA1, AT1G59860, AT4G16980, MEE59, AT5G28237, AT2G41990, AT4G18460, KCS5, CAX2, HAC12, AT1G71690, PDIL1-3, RAB8C, AT1G02650, XIC, AT1G29090, RHS17, AT1G55030, TCP14, SPL2, PHT4;2, AT1G47860, AT1G50270, AT4G23500,
mSFC1, AVA-P2, GGPS4, AT3G50790, AT1G20030, SD2-5, AT5G03350, AT1G66130, AT2G20350, AT5G49350, AT1G26090, MAP70-2, AT1G68360, STE1, MYB9, CIPK5, AT1G76580, PFA-DSP3, BEH1, AT1G32860, AT5G43870, AT1G11210, AFH14, SEC5A, AT1G53645,
PBRP, SPX4, GTE8, PAA2, AT5G67430, AT5G20870, FRA3, AT2G23755, AT1G33110, AT2G46630, AT3G19500, AT5G49138, AT4G21140, AT1G77855, AT1G73810, IQD24, AT1G01570, SNRK2-8, AT5G38550, PUM20, PIP5K2, AT1G61850, AT5G12060, WAG1, AT1G63470,
AT4G21740, TCP4, OLEO3, FBS4, AT5G19100, AT5G17980, OBP4, AT3G05746, GLDP2, SPL, AT5G43590, BOP1, AT2G41640, AT2G12408, AT1G63040, AT3G03920, AT1G65385, TPS03, AT4G39570, PTR1, AT3G02740, MAPKKK16, AT1G27100, AT5G49555, RLP23,
AT2G14040, AT2G47550, AT2G21780, NPGR1, TET15, AT5G14970, AT3G02650, AT4G39240, AT4G20080, AT5G10920, AT3G19100, AT4G13040, PTEN1, LRX3, OCT4, AT1G75710, AT5G37790, LCBK2, VAB2, AT3G21755, LRL1, HB-1, RTFL8, AT5G23575, AT5G53895,
RING1, AT4G32800, AT5G06700, AT3G23450, EMB3003, PUR2, AT1G04778, APT5, AT1G42500, SK20, AT4G15620, AT1G65875, AT5G13100, AT1G06880, AT1G29195, ERF13, NCED9, AT4G24840, HK5, AT1G15002, AT5G45590, AT5G05230, AT5G19050, AT1G30780, WOX1,
AT3G18170, PHT3;3, AGL23, AT1G04800, RPI2, CYP78A9, AT5G51380, IBH1, AT2G28625, AT5G66560, AT5G24460, AT4G00840, COL3, AT5G09800, AT5G54300, AT5G22150, AT4G38670, ATCHX8, MIR777, AGC1.7, GRF6, AAK6, G6PD4, TAF11b, AT1G32920,
AT2G47480, AT5G16070, AT1G44780, AT1G48570, AT3G06750, CAK4, AT1G06030, HSD5, GALS1, DIC3, GAUT11, G3Pp4, UNE18, AT4G24977, FLA18, AT2G01720, MEE9, AT1G01970, HB21, AT2G40640, PME3, AT4G13000, AT4G20700, THE1, AT1G20310,
AT3G25805, AT2G32220, AT5G22140, AT2G35945, AT2G02410, AT1G64618, AT5G61710, AT3G09580, HAM3, UCC3, ERF1, AT1G18540, EXPA15, MGP2, AT1G12330, AT3G17150, AT1G13609, AT5G45200, AT4G19452, AT3G61690, GPAT7, AT1G62510, DFO, AT3G45880, AT1G19240,
AT4G35610, AT5G08580, UGT85A5, IAR4, AT3G18620, EMB3135, AT2G28450, EXPA14, AT5G51920, EBF2, AHL1, AT1G05577, UGT72E2, AT2G38640, AT2G25800, HAG1, CUC2, AT4G37510, CIPK25, AT5G01250, AT3G07250, AT5G40800, AT2G21237, AT1G75760, AT5G59732,
AT2G45040, VPS2.1, AT1G02110, AT1G21070, AT5G55610, KAK, LEW3, AT3G05545, AT1G57790, AT5G65990, TOM22-I, AT2G26450, AT2G40920, HEC3, EDA8, RECA1, AT5G02160, ALN, AT1G67890, AT5G41400, SNX2a, BG3, AT1G15710, CYP81D4, AT5G54870,
AT3G49370, AT1G30280, AT5G19810, TH1, AT1G22882, AT4G30072, AT4G25835, AT1G07728, AT4G29600, AT5G18540, ECA2, AT1G78620, AT4G39795, AT5G41612, PAB2, AT3G03290, AT5G66440, NF-YA6, ANK1, CBL3, GALS2, RBK1, LTP, AT5G37670, GP ALPHA 1,
AT3G25290, CLE40, AT4G14270, AT4G03965, AT1G32740, AT1G73560, CYP79F2, BAG1, AT4G31360, AT5G02870, AT4G19730, AT2G04150, AT2G37362, GAF1, AT2G36470, LBD25, AT1G71370, AT1G61260, AT2G30600, CLC2, PLL3, PSB27, AT1G03580, AT4G17840, AT4G16267,
AT5G04710, AT5G19110, PRF3, AT3G20160, AT1G80140, AT1G10880, AT3G27416, AT5G67455, AT1G73550, AT5G09540, AT1G22030, AT1G69910, LSF1, JAZ12, AT2G05580, AT5G16860, SKIP2, LUL1, NF-YC13, AT1G32420, GLY1, PIN1, AT1G48610, AT2G22530, PEX7,
NIA1, AT4G36180, CML37, CYP77A9, HSK, PMD2, AT5G08240, BXL2, AT2G36485, PRMT10, OFP16, AT5G24318, AT2G47960, XIF, ANL2, SDR3, NHL12, TRO, AT2G17630, NRPD2A, HB16, AT1G71850, ANNAT1, EIF4B1, AHL19,
GPAT5, AT3G21040, AT1G19020, NAC095, AT4G07931, AT4G18300, AT5G09976, MSL5, EXO70D3, AT1G23170, AT2G28200, AT2G34585, AT2G43150, AT3G60110, CLH1, AT5G58160, AT3G11640, AT2G44600, CAO, AT1G73480, AT3G19120, AT3G55580, AT3G25060, AT1G26200, AT3G15920,
ACX2, FRL2, AT2G46250, RPA2, AT1G11480, AT3G14075, PIRL2, AT1G13610, AT1G19460, AT1G71180, UMAMIT9, AT2G33160, AT1G27590, AT5G54400, AT5G27990, AT5G41800, AT5G03380, BRG1, AT2G45315, AT3G03270, SK6, AT3G52470, AT4G27652, AOC4, AT5G25070,
AT3G41979, SPDS2, AT1G23220, ERD5, AT1G52330, SCO2, AT3G61678, MIR447a, AT4G28020, BAG3, HAT3.1, AT4G16380, AT5G24710, RSW10, NAGK, AT1G63570, AT5G51910, AT1G48095, AT1G72600, AT5G57010, AT1G56210, AT5G07490, CRK29, AT3G33575, AT5G01715,
AT1G77550, SYN1, BBX28, AT5G20000, AT3G15640, GSTF10, PYL4, AT2G41130, AT1G60020, AT4G27350, ACDO1, AT1G27050, UCN, AT2G26520, ERF9, AT5G15870, AT4G23050, AT2G48075, NAP7, PP2-A15, GlcNAc1pUT1, AT3G06150, ACI1, AT5G38980, AT2G16050,
AT5G04610, AT4G27880, CYP81D11, LBD4, AT5G11230, AT3G13030, AT1G16870, AT2G33090, AT5G14090, AT1G27040, AT3G49640, CIPK4, CRF8, AT2G15420, AT5G25340, CYP78A7, AT1G80030, AGP6, EMB1135, AT4G28790, ADNT1, AT3G04360, PAB3, AT2G43370, AT1G48870,
LHCA1, AT3G60730, AT4G36420, AT3G51560, AT3G12260, CSR1, AT5G05250, AT1G44125, AT4G01328, AT5G42720, AT1G54930, AT4G22470, AT1G78020, RBOH F, AT1G20370, AT1G20740, AT2G47690, AT2G28780, ORP1A, AT1G19480, CEL3, AT1G01320, GRX480, AT4G36750, AT5G51610,
AT5G55580, EMB3103, IPT8, RIE1, ABCB3, AT1G62970, CKB1, UMAMIT21, NF-YA10, 4CL8, RPS2, AT1G53330, AAP3, RLP34, AGO10, AT1G14010, HSI2, AOP2, AT1G66610, AT3G45020, SOB3, AT1G56060, AT1G03220, AT1G73710, AT5G67290,
AT2G47560, QKY, AT4G16750, AT1G01250, AIR12, AT1G22230, AT1G34405, AT3G51990, AT3G20990, pEARLI4, HSF3, ILP1, AT1G36980, FLA15, KAN3, IMK2, ABCG12, GT2, AT1G76720, AT1G10310, PD1, AT1G15165, AT2G26840, AT3G23170, CUL4,
PUM1, AT4G24110, AT1G79520, AT2G04100, AT1G68440, PDLP7, PAL1, AT1G16270, AT3G22560, TOM22-V, AT1G50040, AT4G14970, AT1G57660, AT3G11690, HB28, AT1G10320, AT3G48800, AT4G16150, AT5G42510, AT1G32650, AT1G43900, AT5G33175, AT5G24430, AT2G36220, TIC110,
AT2G27290, GATA1, MBD9, AT1G12570, AT2G36670, AT2G04235, 4CL3, WRKY55, BRI1, PERK13, AT1G49490, AT3G06570, LAS, AT3G41761, AT5G23170, PLA-I{gamma}1, PUMP1, AT5G16340, AT2G29210, AT5G19025, AT1G47495, SAMBA, AT1G17160, GATL5, AT5G50350,
AT5G25990, AT2G05040, AT5G09850, AT3G09980, AT2G25130, AT5G57410, LFY, CYP71B36, AT2G47310, AT4G27585, AT1G19025, AT1G13390, AT5G50000, AT1G67570, AT1G10350, AT5G44680, AT2G02148, PGL5, AT4G27020, AT2G25560, BT1, AT4G11790, AT1G54217, AT3G61550, MIR864,
AT2G37000, AT5G19570, ROPGEF12, AT5G19930, AT4G22020, AT3G47030, AT3G09735, TRX-M4, AT2G23672, ATL6, AT4G18660, EDA16, CPK21, MYB109, ATS2, TRN1, CRF4, ATBRXL2, ICK1, AT5G01670, AMP1, AT5G10990, PCK1, AT5G56400, RAP2.1,
HB34, AGP16, AT3G60440, AT1G32172, AT5G08090, AT3G25790, AT3G42660, AT4G02940, MYB120, AT1G79160, AT5G47030, AT1G11230, AT1G21440, IRE1A, AT4G00238, RDUF2, GolS1, AT3G15280, SKS2, TET13, SHS1, AT5G04170, AT5G55100, ABCB28, AGO5
